Disease: Brain Neoplasms
Species: Mus musculus
Database: Rat Genome Database disease ontology annotations
Description: Neoplasms of the intracranial components of the central nervous system, including the cerebral hemispheres, basal ganglia, hypothalamus, thalamus, brain stem, and cerebellum. Brain neoplasms are subdivided into primary (originating from brain tissue) and secondary (i.e., metastatic) forms. Primary neoplasms are subdivided into benign and malignant forms. In general, brain tumors may also be classified by age of onset, histologic type, or presenting location in the brain.
Identifier: DOID:9007502
Synonyms: brain neoplasm; Brain Tumor; Brain Tumors; BT - brain tumour; intracranial neoplasm; intracranial neoplasms
Parent terms: is a Central Nervous System Neoplasms; is a brain disease
Child terms with annotated genes: low grade glioma (28); mismatch repair cancer syndrome (13); brain cancer (1853); Infratentorial Neoplasms (109); Cerebral Ventricle Neoplasms (5); Cerebroretinal Microangiopathy with Calcifications and Cysts (3); Pinealoma (8); Supratentorial Neoplasms (407)
Further genes annotated only to more specific terms: 1840
Evidence codes: EXP inferred from experiment; ISO sequence orthology

Genes annotated directly (45):
- Acrbp (proacrosin binding protein): ISO from ClinVar
- Alk (anaplastic lymphoma kinase): ISO from CTD PMID:22986231
- Amot (angiomotin): ISO from CTD PMID:27935819
- Ccnd1 (cyclin D1): ISO from CTD PMID:20932960
- Cdk4 (cyclin dependent kinase 4): ISO from CTD PMID:20932960
- Cdkn2a (cyclin dependent kinase inhibitor 2A): ISO from CTD PMID:15144691
- Cyp2c65 (cytochrome P450, family 2, subfamily c, polypeptide 65): ISO from CTD PMID:16475710
- Dapk1 (death associated protein kinase 1): ISO from CTD PMID:17319784
- Dll1 (delta like canonical Notch ligand 1): ISO from CTD PMID:21127729
- Dtx2 (deltex 2, E3 ubiquitin ligase): ISO from CTD PMID:21127729
- Dut (deoxyuridine triphosphatase): severity, ISO PMID:16325515
- Eml4 (echinoderm microtubule associated protein like 4): ISO from CTD PMID:22986231
- Fbxo28 (F-box protein 28): ISO from ClinVar
- Fgfr4 (fibroblast growth factor receptor 4): ISO from ClinVar PMID:25741868
- Fjx1 (four jointed box 1): ISO from CTD PMID:27935819
- Hes5 (hes family bHLH transcription factor 5): ISO from CTD PMID:21127729
- Hras (Hras proto-oncogene, GTPase): ISO from CTD PMID:27935819
- Idh1 (isocitrate dehydrogenase 1 (NADP+), soluble): ISO from ClinVar PMID:18772396
- Il2 (interleukin 2): ISO from CTD PMID:6319491
- Iqgap1 (IQ motif containing GTPase activating protein 1): ISO from CTD PMID:27935819
- Iqgap2 (IQ motif containing GTPase activating protein 2): ISO from CTD PMID:27935819
- Itgb2 (integrin beta 2): ISO from CTD PMID:27935819
- Mapk8ip3 (mitogen-activated protein kinase 8 interacting protein 3): ISO from ClinVar
- Mgmt (O-6-methylguanine-DNA methyltransferase): ISO PMID:19274096; ISO from CTD PMID:20131314
- Nf1 (neurofibromin 1): ISO from ClinVar PMID:12058604
- Nrarp (Notch-regulated ankyrin repeat protein): ISO from CTD PMID:21127729
- Pcna (proliferating cell nuclear antigen): ISO from CTD PMID:20932960
- Pik3ca (phosphatidylinositol-4,5-bisphosphate 3-kinase catalytic subunit alpha): ISO from ClinVar PMID:15016963; ISO from ClinVar PMID:22209294
- Pms2 (PMS1 homolog2, mismatch repair system component): ISO PMID:10763829
- Pon1 (paraoxonase 1): ISO from CTD PMID:16002382
- Ptch1 (patched 1): ISO from CTD PMID:9581815
- Ptpn11 (protein tyrosine phosphatase, non-receptor type 11): ISO from ClinVar PMID:11992261
- Rela (Rela proto-oncogene, NFKB subunit): ISO from CTD PMID:20932960
- S100b (S100 protein, beta polypeptide, neural): ISO from CTD PMID:27935819
- Sirt1 (sirtuin 1): ISO from CTD PMID:22523472
- Smo (smoothened, frizzled class receptor): ISO from CTD PMID:9581815
- Sod2 (superoxide dismutase 2, mitochondrial): ISO from CTD PMID:21749277
- Sox2 (SRY (sex determining region Y)-box 2): ISO from CTD PMID:27935819
- Spp1 (secreted phosphoprotein 1): ISO from CTD PMID:16651633
- Tgfbr2 (transforming growth factor, beta receptor II): ISO from CTD PMID:27935819
- Tgm2 (transglutaminase 2, C polypeptide): ISO from CTD PMID:16170020
- Trp53 (transformation related protein 53): EXP from CTD PMID:16860786
- Tsc2 (TSC complex subunit 2): ISO from ClinVar PMID:24033266
- Vegfa (vascular endothelial growth factor A): ISO from CTD PMID:20932960
- Yap1 (yes-associated protein 1): ISO from CTD PMID:27935819
